methionine adenosyltransferase complex
Xenopus tropicalis, Gene Ontology annotations

A multimeric enzyme complex composed of variable numbers of catalytic alpha subunits, and noncatalytic beta subunits. The beta subunits are believed to have a regulatory function. The enzyme complex catalyzes the synthesis of S-adenosylmethionine (AdoMet), which is the major methyl group donor, participating in the methylation of proteins, DNA, RNA, phospholipids, and other small molecules.

Identifier: GO:0048269
Synonyms: MAT complex
Parent terms: is a intracellular protein-containing complex; is a transferase complex
Aspect: cellular component
Evidence codes: IBA biological aspect of ancestor; ISS sequence or structural similarity

Genes annotated directly (2):
- mat2a (methionine adenosyltransferase II, alpha): part of, IBA
- mat2b (methionine adenosyltransferase 2 non-catalytic beta subunit): part of, ISS; IBA
